Organism: Mus musculus
Source: miEAA, GO Annotations indirect mature

microRNAs (60):
- mmu-miR-466p-5p
- mmu-miR-680
- mmu-miR-301b-3p
- mmu-miR-324-3p
- mmu-miR-3085-3p
- mmu-miR-122-5p
- mmu-miR-5113
- mmu-miR-466d-5p
- mmu-miR-466n-5p
- mmu-miR-466e-5p
- mmu-miR-377-3p
- mmu-miR-466p-3p
- mmu-miR-466b-3p
- mmu-miR-30e-5p
- mmu-miR-143-3p
- mmu-miR-297b-3p
- mmu-miR-203-5p
- mmu-miR-185-5p
- mmu-miR-466a-5p
- mmu-miR-340-5p
- mmu-miR-883a-5p
- mmu-miR-511-3p
- mmu-miR-467g
- mmu-miR-362-3p
- mmu-miR-149-5p
- mmu-miR-184-3p
- mmu-miR-466d-3p
- mmu-miR-1195
- mmu-miR-466e-3p
- mmu-miR-3082-3p
- mmu-miR-1187
- mmu-miR-374b-5p
- mmu-miR-669d-5p
- mmu-miR-344e-3p
- mmu-miR-344d-3p
- mmu-miR-3089-5p
- mmu-miR-692
- mmu-miR-1943-5p
- mmu-miR-450b-5p
- mmu-miR-410-3p
- mmu-miR-434-3p
- mmu-miR-466m-3p
- mmu-miR-369-3p
- mmu-miR-9-5p
- mmu-miR-329-3p
- mmu-miR-1b-5p
- mmu-miR-690
- mmu-miR-466a-3p
- mmu-miR-466k
- mmu-miR-1198-5p
- mmu-miR-466o-3p
- mmu-miR-466l-5p
- mmu-miR-5125
- mmu-miR-466i-5p
- mmu-miR-129-5p
- mmu-miR-3064-5p
- mmu-miR-3104-3p
- mmu-miR-338-5p
- mmu-miR-3079-5p
- mmu-miR-466c-3p

microRNA set: regulation of phosphoprotein phosphatase activity (GO:0043666)
